# scolopidial dendrite

Organism: Drosophila melanogaster
Source: FlyBase phenotype annotations (phenotypic class, or the anatomical structure affected)

Specialized dendrite of scolopidial neuron. Its distal end is a cilium, surrounded by a scolopale and terminating in a dendritic cap.

Genes whose perturbation gives this phenotype (1):
- shot (short stop): shot<2> (embryonic stage) PMID:10648715; shot<k06601> (embryonic stage) PMID:10648715; shot<3> (embryonic stage) PMID:10648715

Further genes annotated to more specific terms (10):
- rempA (reduced mechanoreceptor potential A)
- fd3F (forkhead domain 3F)
- twy (twitchy)
- tilB (touch insensitive larva B)
- nompB (no mechanoreceptor potential B)
- unc (uncoordinated)
- Cby (Chibby)
- Cep89 (Centrosomal protein 89kDa)
- INPP5E (Inositol polyphosphate 5-phosphatase E)
- Cep97 (Centrosomal protein 97kDa)

Identifier: FBbt:00005223
Parent terms: is a dendrite; part of chordotonal neuron
Child terms with annotated genes: scolopidial cilium (10)
